Organism: Drosophila melanogaster
Source: Alliance of Genome Resources curated wild-type expression

Genes expressed here (1):
- fru (fruitless): (adult stage, in situ reporter) PMID:38295797

Structure: adult fruitless pMP2 neuron
Male-specific fruitless neuron with its soma in the posterior medial protocerebrum, medial to the mushroom body calyx (Yu et al., 2010). It receives input in the brain and descends to the mesothoracic neuromere, where it innervates the wing neuropil (Yu et al., 2010). It expresses allatostatin C (Diaz et al., 2019) and it is cholinergic (Lillvis et al., 2024). There is around one of these cells per hemisphere (Yu et al., 2010; Lillvis et al., 2024). It plays a role in pulse song generation (Lillvis et al., 2024).
Identifier: FBbt:00111170
Synonyms: fru-pMP2
Parent terms: is a fruitless expressing neuron; is a adult descending neuron; is a allatostatin C neuron; is a male-specific neuron; is a neurosecretory cell of adult brain; is a adult peptidergic neuron; is a adult cholinergic neuron
